HCC202
Homo sapiens, Enrichr library DepMap CRISPR GeneDependency CellLines 2023

Set type: genes whose CRISPR knockout reduces the fitness of a cancer cell line
Resource: https://depmap.org/

Genes (370):
OR4K1, SLC39A6, MCMBP, MTRF1L, SCNM1, BRCA1, EPOP, POLR2M, IMPDH2, EP300, ASTL, MT2A, SLC25A42, TIMM8A, NDUFA8, FOXA1, DHX30, NDUFA6, TIPE2, NDUFA13, KRABD5, MAPKAP1, TLCD1, RASGRP2, GNAQ,
DDA1, SKIC2, KIAA1143, SLC4A7, ATP5MC1, NPAS4, BRPF1, XAGE3, RSRC2, GJA3, AKR7A3, FBLIM1, COX5B, KRT18, SCTR, ADAMTSL4, STX4, LRRC1, TWF1, VOPP1, PEX11B, FAM222B, MYO9B, NCOA4, APEX2,
CD276, FUT2, JMJD6, REV3L, NRBF2, COX4I1, TEFM, LYSMD1, NGFR, IER3IP1, NPEPPS, DDX19A, PBX2, GPATCH1, EARS2, ECSIT, CEBPE, ALX3, KHSRP, UMPS, FOSL2, COA5, CIT, TSPYL5, UBA6,
SLC38A2, TOM1, HBS1L, SEMA5B, NDUFAF4, ACTL7A, HSF1, ZNF687, EIF4H, DNAJA1, SCYL1, CHTOP, EEF1AKMT3, AP1G2, FOXK1, PHF12, TRPS1, MINDY2, NSMCE4A, TADA2B, BRD7, SOWAHC, MINDY1, TUBB4A, ADNP,
RCOR1, DPY19L2, TEKT4, XYLT2, BAMBI, METTL17, SENP2, RSAD1, NWD1, TYRO3, NDUFA2, ARMC5, CACNB1, ERBB2, PIK3R4, FAM168A, SUPT20H, UBE2A, TRAF4, PDE12, PPFIA3, CLCC1, WFIKKN2, LIAS, RCOR2,
IGLON5, ASF1B, SSBP3, PRDX2, MYO18A, ENSA, CENPF, WDR26, ISCA1, SLC35B2, USP15, SSX5, BLTP2, PFAS, BARD1, POGZ, LEMD2, LASP1, GPC2, H2BC18, H3-3B, CPAMD8, TNNT2, ZNF638, AQP7,
LTB4R2, COX6B1, DCTN1, FSCN1, RABL2A, UNC119, CEP131, SMIM7, GATAD2A, UQCRQ, ZPBP2, AVEN, HIGD2A, KRTAP12-4, METTL15, AMY2A, INHBE, PEAR1, ABCA4, CLK2, GAB1, UXS1, THAP5, JAZF1, UBL4B,
HAO2, WAC, NME2, PDGFRA, FKBP8, CIMAP3, NDUFB8, CASC3, NDUFA1, ZNF273, DPM3, PRORP, VPS16, NEK8, TMEM97, SLC39A10, ZNF658, SLX4, LRRC37A2, NFATC2IP, DUXA, OR2C1, SLC6A17, SUGP2, KATNB1,
CWC25, PRUNE1, YPEL3, OTUD5, KMT2D, UBE2H, KMT2B, NUP58, RAB11A, BLZF1, FBXO11, SHLD2, AKT1, NSMCE2, TBL1XR1, PDK2, CHP1, PSRC1, TMSB10, MAEA, YME1L1, ENPP7, CARM1, MBTPS2, HAPLN4,
NUP188, CNOT2, PLPPR5, STAMBP, CEP85, POM121, HSD3B7, PDPR, PDZK1, LGALS9B, NDUFB4, PIK3CA, ZNF217, RAB13, PRPF39, AARS2, RAB35, KRAS, GRHL2, SLF1, LTBP3, NDUFS7, CSDE1, RETSAT, RFX5,
COXFA4, UBE2V1, TPM4, REEP1, HMGN1, IPPK, IL3, SFTPB, EXTL2, NDUFB5, GDF1, RCC1L, EDC4, GATD3, CRYGD, HECTD1, RFC1, TRIM45, UBAP2L, SHMT1, TP53I13, ADRM1, OR4S1, PAQR6, ELMOD3,
CDC42SE1, CORO6, OR4D9, SNRNP48, ITGB5, SDHB, NFYA, ATP7A, CNIH4, CHKA, HJV, CNOT7, SIPA1, KCND3, NDUFV1, PEF1, GRK2, PTP4A2, SLC4A5, CA5A, MIMS1, ITGAV, RNF115, SPAG9, GATA3,
GOSR1, NDUFS1, SLC2A1, POLR3D, PIPOX, SAMD4B, OR6C6, BRAT1, MARK2, AAK1, NIPBL, ZC3H13, TMEM161A, CAND1, TBX10, TAFAZZIN, CRYBA1, DENND10, ZNF648, BIRC6, MRPS27, C12orf56, KRTAP10-9, CKS2, LGALS9,
PHF8, UBE2Z, TMEM167A, RICTOR, LMNA, PYM1, RANBP1, PBRM1, MIB1, ARID2, BCL9, SIGLEC11, PIGH, FOSL1, FOXO3B, SIGLEC8, WBP4, BRMS1, TCERG1, AKIRIN1, SPACDR, SETD5, MIX23, MRPL14, GOT2,
CNTNAP3B, ABHD15, NUP35, DNAJB12, SLC35D2, HYDIN, FERMT2, TMIGD1, MT1A, ASPSCR1, KCNA10, MRPL50, ZRANB2, RARS2, TAF13, CEP43, SMUG1, FIMP1, GLRX5, RTN3
